# TOM complex

Organism: Schizosaccharomyces pombe
Source: Gene Ontology annotations
Aspect: cellular component
Evidence codes: ISO sequence orthology

A large mitochondrial outer membrane translocase complex that mediates transport of proteins into mitochondrial compartments. TOM transports beta-barrel precursors across the outer membrane and the sorting and assembly machinery (SAM complex) inserts them into the target membrane.

Genes annotated directly: part of, ISO (4):
- tom20 (TOM complex subunit Tom20)
- tom22 (TOM complex subunit Tom22)
- tom40 (TOM complex subunit Tom40)
- tom5 (TOM complex subunit Tom5)

Identifier: GO:0140596
Synonyms: translocase of the outer mitochondrial membrane
Parent terms: is a mitochondrial outer membrane translocase complex
